# plasma membrane

Organism: Saccharomyces cerevisiae S288C
Source: Gene Ontology annotations
Aspect: cellular component
Evidence codes: EXP inferred from experiment; HDA high-throughput direct assay; IBA biological aspect of ancestor; IDA direct assay; IEA electronic annotation; IGI genetic interaction; IMP mutant phenotype; IPI physical interaction; ISA sequence alignment; ISS sequence or structural similarity; NAS non-traceable author statement; RCA reviewed computational analysis

The membrane surrounding a cell that separates the cell from its external environment. It consists of a phospholipid bilayer and associated proteins.

Genes annotated directly (406):
- VID22: located in, IDA PMID:11861771; IEA
- SSB1: located in, HDA PMID:16622836
- KIN2: located in, IPI with SRO7 PMID:15563607; IDA PMID:8020610; IEA
- GIT1: is active in, IBA | located in, IDA PMID:16924500; EXP PMID:26928762; IMP PMID:9691030; IEA
- MST27: located in, IMP PMID:12101299
- ZRT1: is active in, IBA | located in, IMP PMID:8637895; IEA
- COS3: located in, IDA PMID:14718542
- STP1 (Stp1p): located in, IDA PMID:21127045; IEA
- PST2: located in, HDA PMID:16622836
- HXT6: is active in, IBA | located in, HDA PMID:16622836
- RDI1: located in, HDA PMID:16622836
- SLM2: is active in, IBA | located in, IDA PMID:15372071; IDA PMID:15689497; IEA
- TCB1: is active in, IBA | located in, HDA PMID:14562095; IEA
- PDR18: is active in, IDA PMID:21831043 | located in, IEA
- MEP2: is active in, IBA | located in, IDA PMID:11069679; EXP PMID:16477434; EXP PMID:18434596; IDA PMID:24124599; 3 more
- CPP1: located in, IDA PMID:12514182; IDA PMID:38159851; IEA
- YAP1801: located in, IDA PMID:33443082; EXP PMID:9531549; IEA
- GAP1: located in, EXP PMID:11352928; EXP PMID:11500494; EXP PMID:12417748; EXP PMID:12499351; 7 more
- PDR11: is active in, IDA PMID:33375075 | located in, IEA
- AVO2: located in, EXP PMID:12631735; IDA PMID:30969890; IEA
- YDL012C: located in, IDA PMID:12514182; IEA
- AGP1: located in, IDA PMID:27226538; IEA
- FUS1 (Fus1p): located in, IDA PMID:2690078
- FAA3: is active in, IBA | located in, EXP PMID:14562095; IEA
- SNF4: located in, IDA PMID:12562756
- YGR266W: located in, IDA PMID:12469340
- SNG1: located in, IDA PMID:20424846
- PRM6: is active in, IBA | located in, IDA PMID:23204190; IEA
- YGL114W: located in, ISS PMID:11788967
- FRE4: is active in, IBA | located in, IMP PMID:11120744; IEA
- AQY1: is active in, IBA | located in, IDA PMID:10092523; IEA
- VBA5: is active in, IBA | located in, IDA PMID:23047103
- VHT1: located in, IDA PMID:10373489; IEA
- HOM2: located in, HDA PMID:16622836
- SSA2: located in, HDA PMID:16622836
- EXO70: located in, IDA PMID:17717527
- ERG25: located in, IDA PMID:8663358
- MST28: located in, IMP PMID:12101299
- PHO87 (SPX domain-containing inorganic phosphate transporter): is active in, IBA | located in, IDA PMID:21143198; IEA
- ADH1: located in, HDA PMID:16622836
- SKT5: located in, EXP PMID:17142567; IEA
- GIC2: located in, IGI with CDC25 PMID:18387956
- SFH5: is active in, IBA | located in, IDA PMID:19477927
- SSO1: is active in, IBA | located in, HDA PMID:16622836; IDA PMID:17298976; IDA PMID:19502581; NAS PMID:19502581
- AHP1: located in, HDA PMID:16622836
- ADY2: is active in, IBA | located in, EXP PMID:16286509; HDA PMID:16622836; IDA PMID:17395151; IEA
- IMD3: located in, HDA PMID:16622836
- ARR3: is active in, IBA | located in, IDA PMID:20655873; EXP PMID:21447319; EXP PMID:24291645; EXP PMID:26123064; 1 more
- BUD9 (Bud9p): located in, EXP PMID:11514631; IMP PMID:17581861; EXP PMID:20678480; IEA
- CAP1: located in, HDA PMID:22842922
- RHB1: is active in, IBA | located in, EXP PMID:12456008; IEA
- STE2: located in, EXP PMID:1330324; EXP PMID:14506226; EXP PMID:16313173; EXP PMID:2017168; 6 more
- TIF2: located in, HDA PMID:16622836
- GIS4: located in, IDA PMID:17030993
- RGT2 (glucose sensor): is active in, IMP PMID:8901598 | located in, IMP PMID:8901598; IEA
- ATO3: is active in, IBA | located in, IDA PMID:12966084; IEA
- PIL1 (lipid-binding protein PIL1): is active in, IBA | located in, HDA PMID:16622836; HDA PMID:22842922
- SNQ2: located in, IDA PMID:12469340; IEA
- RCR1: is active in, IDA PMID:32421152
- STE5: located in, IMP PMID:16847350
- YPS1: located in, IDA PMID:7657670; IEA
- QDR2 (cation transporter): is active in, IDA PMID:34887841; IBA | located in, IDA PMID:15215105; IEA
- ALR1: is active in, IBA | located in, IDA PMID:21738593; IMP PMID:9430719; IEA
- NRT1: is active in, IBA | located in, IEA; ISS PMID:18258590
- ENA1: is active in, IBA | located in, HDA PMID:16622836; IDA PMID:7664728; IDA PMID:9315618; IEA
- KCC4: located in, IDA PMID:21145462
- SNF3: located in, IDA PMID:2406560; IDA PMID:24124599; IEA
- AZR1: is active in, IBA | located in, IDA PMID:11113970; IEA
- WSC2: is active in, IBA | located in, IDA (part of cellular bud) PMID:20652590; IDA (part of cellular bud neck) PMID:20652590; IDA PMID:27337501; IEA
- SIP2: located in, IDA PMID:12562756; IEA
- NCW2: located in, IDA PMID:11016834; IEA
- PFA5: located in, IDA PMID:16647879
- INA1: is active in, IBA | located in, IDA PMID:24379413; IEA
- FKS1: is active in, IBA | located in, IDA PMID:11856368; IDA PMID:17507646; IEA
- SSB2 (Hsp70 family ATPase SSB2): located in, HDA PMID:16622836
- GYP5: located in, IDA PMID:15331637
- YPK1: located in, IDA PMID:10825204; IEA
- GEX1: is active in, IBA | located in, IDA PMID:21490148; IEA
- DCK1: is active in, IBA | located in, IDA PMID:25598154
- GPR1: is active in, IBA | located in, IDA PMID:10655215; IDA PMID:9388468; IDA PMID:9524122; IEA
- RHO5: is active in, IBA | located in, IDA PMID:18216266
- MSC1: located in, HDA PMID:16622836
- LSB6: is active in, IBA | located in, IDA PMID:12361950; IDA PMID:12523934; IEA
- AFI1: is active in, IBA | located in, IMP PMID:14515169; IDA PMID:18397879; IMP PMID:18397879
- YDL124W: located in, HDA PMID:16622836
- PRM9: located in, IDA PMID:12101299; IEA
- MCH5: is active in, IBA | located in, IDA PMID:16204239; IEA
- SYG1: is active in, IBA | located in, IDA PMID:7592711; IEA
- SAC6: is active in, IBA | located in, HDA PMID:22842922
- PIN2: is active in, IBA | located in, IDA PMID:24656818
- ZRT2: is active in, IBA | located in, IMP PMID:8798516; IEA
- QDR3: is active in, IDA PMID:34887841; IBA | located in, IDA PMID:15649438; IEA
- PUG1: located in, IDA PMID:18326586; IEA
- EFR3: is active in, IBA | located in, IDA PMID:19075114
- MUP1: is active in, IBA | located in, IDA PMID:25942624
- IST2: located in, IDA PMID:11030653; IDA PMID:17234190; IEA
- SST2: located in, IDA PMID:8756677
- ENT1: is active in, IBA | located in, IMP PMID:31370222
- ENO1: located in, HDA PMID:16622836
- LYP1: located in, IDA PMID:40247776
- PGI1: located in, HDA PMID:16622836
- OSH7: located in, EXP PMID:20008566; IEA
- SSA1: located in, HDA PMID:16622836
- KCH1: is active in, IBA | located in, IDA PMID:23204190; IEA
- RAX1: located in, EXP PMID:14980713; EXP PMID:15356260; IEA
- QDR1: is active in, IBA | located in, IDA PMID:11302822; IEA
- HRR25: located in, IDA PMID:8034689
- HXT4: is active in, IBA | located in, IDA PMID:17507646; IDA PMID:24124599; IEA
- CPP2: is active in, IBA | located in, EXP PMID:14562095; IDA PMID:38159851; IEA
- TOR2 (phosphatidylinositol kinase-related protein kinase TOR2): located in, IDA PMID:10973982; EXP PMID:12631735; IEA
- MSB3: is active in, IBA | located in, IDA PMID:22593206
- ASG7: located in, IDA PMID:11073983
- FLO11: located in, IDA PMID:11027318
- TSC11: is active in, IDA PMID:30969890 | located in, EXP PMID:12631735; IEA
- LSP1: is active in, IBA | located in, HDA PMID:16622836
- TPO2: is active in, IBA | located in, IDA PMID:12562762; IEA
- DNF3: is active in, IDA PMID:32661085; IBA
- YCK3 (casein kinase YCK3): located in, IDA PMID:8816449; IEA
- RAS1: is active in, IBA | located in, IDA PMID:20162532; IDA PMID:3513173; IEA
- MDG1: located in, HDA PMID:22842922; IDA PMID:8914522; IEA
- SHM2 (glycine hydroxymethyltransferase SHM2): located in, HDA PMID:16622836
- AGP2: located in, IDA PMID:10545096
- CDC25: is active in, IBA | located in, IDA PMID:8893498
- IZH2: located in, IDA PMID:15664187
- RGD3: is active in, IDA PMID:32941095; IBA | located in, IEA
- FAA4 (long-chain fatty acid-CoA ligase FAA4): is active in, IBA | located in, IDA PMID:27136724
- IQG1: located in, NAS PMID:24895401
- YGR122W: located in, HDA PMID:22842922
- SSO2: is active in, IBA | located in, HDA PMID:16622836; IDA PMID:17507646; IDA PMID:19502581; NAS PMID:19502581; 1 more
- GEF1: is active in, IBA | located in, IDA PMID:17662057
- GLK1: located in, HDA PMID:16622836
- FET3: located in, EXP PMID:16522632; IDA PMID:16700543; NAS PMID:16700543; EXP PMID:7836366; 2 more
- ADE17 (bifunctional phosphoribosylaminoimidazolecarboxamide formyltransferase/IMP cyclohydrolase ADE17): located in, HDA PMID:16622836
- FEN2 (Fen2p): is active in, IBA | located in, IMP PMID:10373490; IEA
- ARP3: located in, HDA PMID:16622836
- MID1: is active in, IBA | located in, IDA PMID:10958666; EXP PMID:14729456; EXP PMID:16202999; EXP PMID:7526155; 1 more
- SRO77: is active in, IBA | located in, IPI with SRO7 PMID:10402465; IEA
- HXT2: is active in, IBA | located in, IDA PMID:10191260; IDA PMID:17507646; IDA PMID:24124599
- SUL2: is active in, IBA | located in, HDA PMID:16622836; IMP PMID:9055073
- MIY3: is active in, IDA PMID:39798877 | located in, HDA PMID:16622836
- CTR3: is active in, IBA | located in, IDA PMID:10924521
- SLG1: is active in, IBA | located in, IDA (part of cellular bud) PMID:20652590; IDA (part of cellular bud neck) PMID:20652590; IDA PMID:9391108; IEA
- PGA3: is active in, IBA | located in, IDA PMID:19239415; IEA
- AQY2: located in, IDA PMID:11168368; IEA
- MRH1: is active in, IBA | located in, IDA PMID:10675524; IDA PMID:12469340; HDA PMID:16622836; IEA
- SSY5: located in, IDA PMID:11154269; IEA
- OPT2 (Opt2p): is active in, IBA | located in, IDA PMID:25359886
- HAL5: located in, IDA PMID:32191698
- ENB1: is active in, IBA | located in, IDA PMID:17714436
- ALR2: is active in, IBA | located in, IMP PMID:9430719; IEA
- OPY2: located in, IDA PMID:16543225; HDA PMID:22842922; NAS PMID:26598606; IEA
- BOR1: is active in, IBA | located in, IDA PMID:11401825; IDA PMID:12447444; IEA
- AIM44: located in, IDA PMID:28148650; IMP PMID:30341817
- FAA1: is active in, IBA | located in, HDA PMID:16622836; IDA PMID:27136724; IEA
- HOF1: is active in, IBA | located in, NAS PMID:24895401
- FRE3: is active in, IBA | located in, IDA PMID:11120744; IEA
- YJU3: located in, HDA PMID:16622836
- TRK2: is active in, IDA PMID:14570869; IBA | located in, IDA PMID:14570869; IEA
- CWH43: located in, IDA PMID:11427965; IEA
- DFP4: located in, IMP PMID:12101299; IEA
- NPR1: located in, IDA PMID:22118465
- TDH3: located in, HDA PMID:16622836
- CHS1: is active in, IBA | located in, IDA PMID:8970154; IEA
- ENO2 (phosphopyruvate hydratase ENO2): located in, HDA PMID:16622836
- TPN1: is active in, IBA | located in, IDA PMID:12649274
- TPO3: is active in, IBA | located in, IDA PMID:12562762; IEA
- OPY1: is active in, IBA | located in, IDA PMID:22562153; IEA
- BCY1: located in, IDA PMID:2831892
- ATR1: located in, IDA PMID:19414602; IMP PMID:2123132
- SGE1: is active in, IBA | located in, IDA PMID:9483795
- YAP1802: located in, IDA PMID:33443082; IEA
- DDI1: located in, IDA PMID:10330187; IEA
- DNF1: is active in, IDA PMID:33060204; IBA | located in, IDA PMID:12221123; IDA PMID:12631737; EXP PMID:22308393; EXP PMID:27235400; 2 more
- VPS4: located in, IDA PMID:19234443
- HXT5: is active in, IBA | located in, HDA PMID:16622836
- STE6: located in, IDA PMID:7679674
- FRE1: is active in, IBA | located in, EXP PMID:1431884; EXP PMID:15288128; IDA PMID:17507646; IDA PMID:8164662; 2 more
- ILT1: located in, IDA PMID:30045857; IEA
- DUR3: is active in, IBA | located in, IDA PMID:17218313; IMP PMID:8335627
- GAS1: located in, HDA PMID:16622836; IDA PMID:1824714; EXP PMID:18434410; IDA PMID:19793924; 3 more
- TOH1: located in, HDA PMID:16622836; IEA
- TNA1: located in, IDA PMID:34498791
- RHO4: is active in, IBA | located in, IDA PMID:18417612; IEA
- DNF2 (aminophospholipid-translocating P4-type ATPase DNF2): is active in, IDA PMID:33060204; IBA | located in, IDA PMID:12221123; IDA PMID:12631737; EXP PMID:27235400; IEA
- PSR1: is active in, IBA | located in, IDA PMID:10777497; IEA
- AMF1: located in, IDA PMID:24707045; IEA
- STT4: is active in, IBA | located in, IDA PMID:12015967; IDA PMID:19075114; IEA
- FTR1: is active in, IBA | located in, IDA PMID:10748025; IDA PMID:16700543; NAS PMID:16700543; IEA
- PUT4: located in, IDA PMID:28679684
- PLB3: is active in, IBA | located in, EXP PMID:10497163; IEA
- LEM3: is active in, IBA | located in, IDA PMID:12133835; IEA
- BOI1 (Boi1p): located in, HDA PMID:22842922
- TRK1: is active in, IDA PMID:16166647; IBA | located in, IDA PMID:16166647; IEA
- HIP1: located in, IMP PMID:3905514
- PDR5: located in, IDA PMID:12469340; IDA PMID:8810273; IEA
- FMP45: is active in, IBA | located in, HDA PMID:16622836; IEA
- YOR1: is active in, IBA | located in, EXP PMID:10082567; EXP PMID:12107161; IDA PMID:9575223; IEA
- PTR3: located in, IDA PMID:10409731; IEA
- DIP5: located in, HDA PMID:22842922
- PFY1 (profilin): located in, EXP PMID:7592954; IEA
- GEX2: is active in, IBA | located in, IDA PMID:21490148; IEA
- OPT1 (oligopeptide transporter OPT1): is active in, IBA | located in, IMP PMID:10788431; IDA PMID:19496824; IEA
- GPA2: located in, IDA PMID:16030250; HDA PMID:16622836; IDA PMID:31690628; IEA
- PRM8: located in, IMP PMID:12101299
- ZEO1: located in, IDA PMID:12949174; HDA PMID:16622836; IEA
- PTK2: located in, IDA PMID:16510118
- CAN1: located in, EXP PMID:12100990; EXP PMID:14551254; IDA PMID:15536122; EXP PMID:21223946; 3 more
- GTT1: located in, HDA PMID:16622836
- PHO90: is active in, IBA | located in, IDA PMID:21143198; IEA
- PDR10: located in, IDA PMID:19452121
- BSP1: located in, EXP PMID:12606027; IEA
- ITR2: located in, IDA PMID:16233524; IEA
- PLB1: is active in, IBA | located in, HDA PMID:16622836; IDA PMID:8051052; IEA
- SLI1: is active in, IDA PMID:15025559
- THI7: is active in, IBA | located in, IDA PMID:16850348; IDA PMID:9235906
- STE20: located in, HDA PMID:16622836
- RAX2: located in, EXP PMID:11110666; IEA
- PDR12: located in, IDA PMID:9687494; IEA
- BIT61: located in, IDA PMID:19144819; IEA
- RSP5: located in, HDA PMID:16622836
- ECM33: located in, EXP PMID:10383953; IDA PMID:12583915; HDA PMID:16622836; EXP PMID:18434410; 1 more
- BMH1: located in, HDA PMID:16622836
- DFG16 (Dfg16p): is active in, IBA | located in, IDA PMID:23019326
- ENA5: is active in, IBA | located in, HDA PMID:16622836; IEA; ISS PMID:7664728
- MLC1: located in, NAS PMID:24895401
- TPO1: is active in, IBA | located in, IDA PMID:12562762; IDA PMID:15637075; IMP PMID:15637075; IEA
- YBL029C-A (uncharacterized protein): located in, HDA PMID:16622836; IEA
- HOB2: located in, EXP PMID:35015055; IEA
- STD1: located in, IDA PMID:10373505; IEA
- FPS1: is active in, IBA | located in, HDA PMID:11914276; IDA PMID:20026328
- SSU1: is active in, IBA | located in, IDA PMID:9294463; IEA
- HXT3: is active in, IBA | located in, IDA PMID:22544065; IDA PMID:24124599
- YNL194C: is active in, IBA | located in, HDA PMID:16622836; IEA
- UGP1: located in, HDA PMID:16622836
- CDC42: is active in, IBA | located in, IDA PMID:12455994; IDA PMID:8167411; IEA
- PAN1: is active in, IBA | located in, HDA PMID:11914276; IEA
- FUI1: is active in, IBA | located in, IMP PMID:10827169; IDA PMID:16854981; HDA PMID:22842922
- AXL2: is active in, IBA | located in, IDA PMID:8846915; IEA
- MAL32: located in, HDA PMID:16622836
- GPA1 (guanine nucleotide-binding protein subunit alpha): located in, IDA PMID:8756677; IEA
- FMP27: located in, EXP PMID:34415038; EXP PMID:35015055; IEA
- HSP30 (Hsp30p): is active in, IBA | located in, IDA PMID:1535043; HDA PMID:16622836; IEA
- MDM12: located in, HDA PMID:22842922
- MMP1: located in, IMP PMID:10497160; IEA
- SCS2 (phosphatidylinositol-binding protein SCS2): is active in, IBA | located in, IDA PMID:25420878
- PMA2: is active in, IBA | located in, HDA PMID:16622836; IDA PMID:8396147; IEA
- SNC1: is active in, IBA | located in, IDA PMID:10637288; NAS PMID:19502581; IDA PMID:36125415; IEA
- FLR1: is active in, IDA PMID:41700724; IBA | located in, IDA PMID:10903515; IEA
- PHO89 (Pho89p): is active in, IBA | located in, IMP PMID:9671031; IEA
- ATO2: is active in, IBA | located in, IDA PMID:17395151; IEA
- PCA1: is active in, IBA | located in, IDA PMID:17107946; IDA PMID:27226596; IEA
- LCB4 (sphinganine kinase LCB4): located in, EXP PMID:12459470; IDA PMID:16141212; IEA
- MEP1: is active in, IBA | located in, IDA PMID:26172854
- CSF1: located in, EXP PMID:35015055; IEA
- HSC82: is active in, IBA | located in, HDA PMID:16622836
- FET4: located in, IDA PMID:12469340; IDA PMID:9115232
- TCB3: is active in, IBA | located in, EXP PMID:14562095; EXP PMID:35015055; IEA
- HKR1: is active in, IBA | located in, IDA PMID:8550469; IEA
- EIS1: located in, HDA PMID:22842922; IEA
- SEC1: is active in, IBA | located in, IDA PMID:15466482
- TAT1: located in, IDA PMID:23666621
- CIS3: located in, HDA PMID:11914276
- RHO3: is active in, IBA | located in, HDA PMID:16622836; IEA
- FCY2: is active in, IBA | located in, HDA PMID:22842922; IDA PMID:8267570
- OSH2: is active in, IBA | located in, IDA PMID:11408574; EXP PMID:12727870; EXP PMID:20008566; IDA PMID:25420878; 1 more
- ROD1: is active in, IBA | located in, IDA PMID:8621680
- HNM1 (Hnm1p): located in, IDA PMID:24187140
- UBX2 (Ubx2p): located in, IDA PMID:16179953
- SUR7: is active in, IBA | located in, IDA PMID:12469340; IEA
- BZZ1: is active in, IBA | located in, IDA PMID:16824951
- TCP1: located in, HDA PMID:16622836
- RAS2: is active in, IBA | located in, HDA PMID:11914276; HDA PMID:16622836; IDA PMID:20162532; IDA PMID:23127800; 1 more
- HXT7: is active in, IBA | located in, IDA PMID:11904149; IDA PMID:12469340; HDA PMID:16622836
- ITR1: located in, IDA PMID:16233524; HDA PMID:22842922; IEA
- ERS1: located in, IDA PMID:27142334
- YPS3: located in, IDA PMID:11016834; IEA
- SLM1: is active in, IBA | located in, IDA PMID:15372071; IDA PMID:15689497; HDA PMID:16622836; IDA PMID:17101780; 1 more
- CCH1: located in, IDA PMID:10958666; IEA
- MID2: is active in, IBA | located in, IDA PMID:10348843; IEA
- FRD1: located in, HDA PMID:16622836
- BNI1: located in, HDA PMID:16622836
- SNC2: is active in, IBA | located in, NAS PMID:19502581; IDA PMID:36125415; NAS PMID:7954793; IEA
- GPB1 (Gpb1p): located in, IDA PMID:16030250
- STE4: located in, IDA PMID:8417317; IDA PMID:8995254
- SRO7 (Rab GTPase-binding protein SRO7): is active in, IBA | located in, IDA PMID:10402465; IEA
- YRO2 (Yro2p): is active in, IBA | located in, IDA PMID:25503505; IEA
- RSR1: is active in, IBA | located in, IDA PMID:12058023; IDA PMID:8723349; IEA
- PKC1: located in, HDA PMID:16622836
- ARN1: is active in, IBA | located in, EXP PMID:12721368; IDA PMID:15719020; IEA
- AST1: located in, IDA PMID:11739806; IEA
- STL1: located in, IDA PMID:15703210
- CAJ1: located in, IDA PMID:32777224
- MET17: located in, HDA PMID:16622836
- SLN1: is active in, IBA | located in, IDA PMID:10198019; IDA PMID:14665464; IEA
- FRE2: is active in, IBA | located in, IDA PMID:8164662; IEA
- CDC19: located in, HDA PMID:16622836
- TOS7: is active in, IBA | located in, IDA PMID:15282802; IDA PMID:33002606; IEA
- ADP1: is active in, IDA PMID:41700724
- TPO4: is active in, IBA | located in, IDA PMID:12562762; IEA
- FAT1: is active in, IBA | located in, EXP PMID:17679730; IEA
- TIF1: located in, HDA PMID:16622836
- CHS3: is active in, IBA | located in, EXP PMID:12928491; EXP PMID:17519287; IDA PMID:28346351; IEA
- MSB2: is active in, IBA | located in, IMP PMID:12052881; NAS PMID:26598606; IEA
- RSB1: is active in, IBA | located in, IDA PMID:12034738; IDA PMID:16407254; IEA
- AVO1: is active in, IBA | located in, EXP PMID:12631735; IDA PMID:19144819; IEA
- COF1: located in, HDA PMID:16622836
- BAP2: located in, IDA PMID:10654085; IEA
- PST1: located in, IDA PMID:15583168; IEA
- DAL5: is active in, IBA | located in, IMP PMID:3275614
- SMF1: is active in, IBA | located in, IDA PMID:8643535; IEA
- SPS2 (Sps2p): located in, HDA PMID:16622836; IEA
- NHA1: is active in, IBA | located in, IDA PMID:15950597; IDA PMID:9802016; IEA; ISS
- MTL1: located in, IDA PMID:27337501
- AVT7 (Avt7p): located in, IDA PMID:11274162
- YPP1: located in, HDA PMID:14690591; IDA PMID:19075114; IEA
- FEX2: is active in, IBA | located in, IDA PMID:26055717; IEA
- BUD8: located in, EXP PMID:11514631; EXP PMID:15356260; IMP PMID:17581861; EXP PMID:20678480; 2 more
- ENA2: is active in, IBA | located in, IDA PMID:7664728; IEA
- GPB2: located in, IDA PMID:16030250
- PSR2: is active in, IBA | located in, ISS; IEA; ISS PMID:10777497
- SHO1: is active in, IBA | located in, IDA PMID:10980703; IEA
- CAP2: located in, HDA PMID:22842922
- SAM3: located in, IMP PMID:10497160; IDA PMID:17218313; IEA
- PUN1: is active in, IBA | located in, IDA PMID:18799621; IEA
- NYV1: is active in, IBA | located in, NAS PMID:19502581
- CYR1: located in, IDA PMID:2196438
- NAG1 (Nag1p): located in, IDA PMID:18310357
- TOR1: located in, IDA PMID:10973982; EXP PMID:12631735; IEA
- LAS21: located in, IDA PMID:10329735
- TAT2: located in, IDA PMID:12810702; IDA PMID:30660361
- CTR1: is active in, IBA | located in, HDA PMID:22842922; IDA PMID:7929270; EXP PMID:8293472; IEA
- OSH6: located in, EXP PMID:16156791; EXP PMID:20008566; IEA
- KOG1: located in, IDA PMID:16394584; IEA
- FCY21: is active in, IBA | located in, ISA PMID:16845689
- STE18: located in, IDA PMID:8417317; IDA PMID:8995254
- PMP1: is active in, IGI with PMP2 PMID:8063750 | located in, IDA PMID:1532582; IEA
- MSB1: located in, HDA PMID:22842922
- HSP12: is active in, IBA | located in, IDA PMID:10675505; HDA PMID:16622836; IDA PMID:20797624
- SNF7 (ESCRT-III subunit protein SNF7): located in, IDA PMID:27803246
- NEO1 (aminophospholipid-translocating P4-type ATPase NEO1): is active in, IMP PMID:27235400; IBA
- RIM21: is active in, IBA | located in, IDA PMID:23019326; IEA
- TDH2: located in, HDA PMID:16622836
- DCW1: located in, IDA PMID:12421307; IEA
- SSY1: located in, IDA PMID:10409731; IDA PMID:24124599; IEA
- SUL1: is active in, IBA | located in, IMP PMID:7616962
- PGK1: located in, HDA PMID:16622836
- YCK1: located in, IDA PMID:1627830; HDA PMID:16622836; IDA PMID:8034689; IEA
- FPK1: is active in, IBA | located in, IDA PMID:19966303; IEA
- SFK1 (Sfk1p): is active in, IBA | located in, IDA PMID:12015967; IMP PMID:12015967; IEA
- BEM2: is active in, IBA | located in, IDA PMID:17914457
- MAL12: located in, HDA PMID:16622836
- MET6 (5-methyltetrahydropteroyltriglutamate-homocysteine S-methyltransferase): located in, HDA PMID:16622836
- SIP3: is active in, IBA | located in, HDA PMID:22842922
- TDH1: located in, HDA PMID:16622836
- DFG5: located in, IEA; ISA PMID:12421307
- JEN1: is active in, IBA | located in, IDA PMID:17710650
- KIN1: located in, IPI with SRO7 PMID:15563607; IEA
- RTA1: located in, IDA PMID:22129104
- NCP1: located in, EXP PMID:9368374; IEA
- PMP2: is active in, IGI with PMP1 PMID:8063750 | located in, IEA
- STE3: is active in, IBA | located in, IDA PMID:3006051
- SEC9: is active in, IBA | located in, NAS PMID:19502581; NAS PMID:7954793
- YCK2: located in, IDA PMID:12469340; IDA PMID:1627830; HDA PMID:16622836; IDA PMID:8034689; 1 more
- AUS1: located in, IDA PMID:21521689; IEA
- FEX1: is active in, IBA | located in, IDA PMID:26055717; IEA
- SPO20: is active in, IBA | located in, IDA PMID:14742704; IEA
- HBT1: located in, HDA PMID:16622836
- GYL1: located in, IDA PMID:15331637
- LMO1: is active in, IBA | located in, IDA PMID:25598154
- OSH3: is active in, IBA | located in, IDA PMID:25420878
- TCB2: is active in, IBA | located in, EXP PMID:14562095; EXP PMID:15141306; IEA
- HOR7: located in, IDA PMID:15208314
- AQR1: is active in, IDA PMID:34887841; IBA | located in, IDA PMID:11922628; HDA PMID:22842922; IEA
- PTR2: is active in, IBA | located in, IDA PMID:12469340; IDA PMID:17507646; IEA
- YEH2: located in, IDA PMID:15632184; EXP PMID:15713625; IEA
- MSO1: located in, IDA PMID:16030256; IDA PMID:16087665
- BMH2: located in, HDA PMID:16622836
- PMP3: is active in, IBA | located in, IDA PMID:10835350; IEA
- RIM9 (Rim9p): is active in, IBA | located in, IDA PMID:23019326; IEA
- PHO84: is active in, IBA | located in, IDA PMID:2038328; IEA
- HXT1: is active in, IBA | located in, IDA PMID:10377429; IDA PMID:24124599
- SKM1: located in, IDA PMID:15023338
- CPP3: located in, IDA PMID:38159851; IEA
- KRE6: is active in, IBA | located in, IDA PMID:21193403
- TOK1: is active in, IBA | located in, IDA PMID:7651518; IMP PMID:7651518; IEA
- YHK8: is active in, IBA | located in, ISS PMID:9046086
- YCP4: located in, HDA PMID:16622836; IDA PMID:38096056
- GAL2: is active in, IBA | located in, IDA PMID:9045811
- PNS1: located in, HDA PMID:16622836; IEA
- RHO1: is active in, IBA | located in, HDA PMID:16622836; IEA
- FRE7: is active in, IBA | located in, IDA PMID:17553781; IEA
- GUP1: located in, IDA PMID:15813700; IEA
- GAS3: located in, HDA PMID:16622836; IDA PMID:17507646
- TPI1: located in, HDA PMID:16622836
- FUR4: is active in, IBA | located in, IDA PMID:8948441
- RCH1: is active in, IBA | located in, IDA PMID:26832117; IEA
- GND2: located in, HDA PMID:16622836
- FCY22: is active in, IBA | located in, ISA PMID:16845689
- WSC3: is active in, IBA | located in, IDA PMID:27337501
- MSS4: is active in, IBA | located in, IDA PMID:22562153; IDA PMID:9624177; IEA
- PMA1: is active in, IBA | located in, IDA PMID:11739806; IDA PMID:12469340; HDA PMID:16622836; IEA
- LDB19: is active in, IBA | located in, IDA PMID:18976803; IDA PMID:22118465
- PDR16: located in, HDA PMID:16622836
- NCE102: is active in, IBA | located in, IDA PMID:12469340; HDA PMID:16622836; IEA
- SEC4: is active in, IBA | located in, HDA PMID:16622836; IEA
- SEO1: is active in, IDA PMID:40288644 | located in, IEA

Genes annotated directly: is active in, IBA (98):
- AGE1 (GTPase-activating protein AGE1)
- AIM14 (putative metalloreductase)
- AIM25 (Aim25p)
- AIM33 (cytochrome-b5 reductase)
- ARF1 (Arf family GTPase ARF1)
- ARF2 (Arf family GTPase ARF2)
- ARF3 (Arf family GTPase ARF3)
- ARN2 (siderophore transporter)
- ART5 (Art5p)
- ASK10 (Ask10p)
- BEM3 (GTPase-activating protein BEM3)
- BUD5 (Ras family guanine nucleotide exchange factor BUD5)
- CBR1 (cytochrome-b5 reductase)
- CDC50 (aminophospholipid translocase regulatory protein CDC50)
- CHS2 (chitin synthase CHS2)
- CLC1 (clathrin light chain CLC1)
- CRN1 (coronin)
- CSC1 (Csc1p)
- CTR2 (low-affinity Cu transporter)
- DAL4 (allantoin permease)
- DAP2 (dipeptidyl aminopeptidase)
- DRS2 (aminophospholipid-translocating P4-type ATPase DRS2)
- DTR1 (Dtr1p)
- ECM38 (gamma-glutamyltransferase)
- EDE1 (Ede1p)
- ENT2 (epsin)
- ENT3 (Ent3p)
- ENT4 (Ent4p)
- ENT5 (Ent5p)
- ESBP6 (Esbp6p)
- FKS3 (putative 1,3-beta-D-glucan synthase)
- FRE6 (putative ferric-chelate reductase)
- FRE8 (putative ferric-chelate reductase)
- FTH1 (Fth1p)
- FUN26 (nucleoside transmembrane transporter FUN26)
- GSC2 (1,3-beta-glucan synthase GSC2)
- HMX1 (Hmx1p)
- HOL1 (Hol1p)
- HSP82 (Hsp90 family chaperone HSP82)
- HXT10 (hexose transporter HXT10)
- HXT11 (hexose transporter HXT11)
- HXT13 (hexose transporter HXT13)
- HXT14 (Hxt14p)
- HXT15 (hexose transporter HXT15)
- HXT16 (hexose transporter HXT16)
- HXT17 (hexose transporter HXT17)
- HXT8 (hexose transporter HXT8)
- HXT9 (hexose transporter HXT9)
- IRS4 (Irs4p)
- KIN82 (putative serine/threonine protein kinase KIN82)
- LAM1 (Lam1p)
- LAM4 (Lam4p)
- LAM5 (Lam5p)
- LAM6 (Lam6p)
- LTE1 (mitotic regulator LTE1)
- MCH2 (Mch2p)
- MCH4 (Mch4p)
- MEP3 (ammonium permease MEP3)
- MGM1 (dynamin-related GTPase MGM1)
- MSB4 (Rab GTPase-activating protein MSB4)
- MUP3 (Mup3p)
- MYO3 (myosin 3)
- MYO5 (myosin 5)
- PHO91 (Pho91p)
- PLB2 (lysophospholipase)
- PMC1 (calcium-transporting ATPase PMC1)
- PMR1 (Ca(2+)/Mn(2+)-transporting P-type ATPase PMR1)
- RGA1 (GTPase-activating protein RGA1)
- RGA2 (GTPase-activating protein RGA2)
- RGC1 (Rgc1p)
- RGD1 (GTPase-activating protein RGD1)
- RGD2 (GTPase-activating protein RGD2)
- RIM8 (Rim8p)
- ROG3 (Rog3p)
- RSN1 (Rsn1p)
- SCS22 (phospholipid metabolism-regulating protein SCS22)
- SEC3 (GTP-Rho binding exocyst subunit SEC3)
- SIT1 (siderophore transporter)
- SKG6 (Skg6p)
- SKN1 (beta-glucan synthesis-associated protein SKN1)
- SPO1 (putative carboxylic ester hydrolase)
- SPO75 (Spo75p)
- STE13 (Ste13p)
- SWH1 (oxysterol-binding protein related protein SWH1)
- SYP1 (Syp1p)
- TEP1 (putative phosphatidylinositol-3,4,5-trisphosphate 3-phosphatase)
- THI72 (thiamine transporter)
- VBA3 (basic amino acid transporter)
- VMA2 (H(+)-transporting V1 sector ATPase subunit B)
- VPS21 (Rab family GTPase VPS21)
- WSC4 (Wsc4p)
- YHL008C (uncharacterized protein)
- YLL053C (uncharacterized protein)
- YNL320W (uncharacterized protein)
- YNR048W (putative aminophospholipid translocase regulatory protein)
- YOL075C (uncharacterized protein)
- YSP2 (Ysp2p)
- YVC1 (Yvc1p)

Genes annotated directly: located in, IEA (56):
GAS2, APL2, FET5, SEG2, MPH2, SPS22, LST8, ANS1, YNL019C, MKC7, SEC8, PUL3, EXG2, TRE1, THI73, SLA2, UIP3, SEC15, YPT6, MSC3, MFA1, KRE1, FYV5, PRM1, SEG1,
APS2, TCO89, SKG1, RGI1, YEL1, ECM7, MPH3, YPT10, YDR524C-B, YPS6, FLO1, YGR026W, SKG3, TOS2, YCL048W-A, APL3, YPT52, YHR214W, MAL11, APL1, DAN4, LCL1, YFL051C, PAL1, YNL033W,
GAS4, MFA2, YAR066W, STP2, YCT1, YKT6

Genes annotated directly: is active in, IBA | located in, IEA (11):
AQY3, DCV1, END3, FAT3, FHN1, FRE5, PHM7, RHO2, SLA1, SMF2, YPT53

Complexes and other annotated entities (19):
- Vesicular SNARE complex SSO1-SEC9-SNC2: located in, NAS PMID:19502581
- Vesicular SNARE complex SSO2-SEC9-SNC1: located in, NAS PMID:19502581
- WHI2-PSR2 phosphatase complex: located in, IDA PMID:10777497
- Vesicular SNARE complex SSO1-SEC9-SNC1: located in, NAS PMID:19502581
- MIH complex: located in, NAS PMID:24895401
- WHI2-PSR1 phosphatase complex: located in, IDA PMID:10777497
- Mitochondrial respiratory chain complex II: is active in, RCA
- DNF2-LEM3 P4-ATPase complex: is active in, IDA PMID:12133835; IDA PMID:12221123
- OPY2-MSB2 osmosensory complex: located in, NAS PMID:26598606
- Vacuolar SNARE complex SSO1-SEC9-NYV1: located in, NAS PMID:19502581
- VPS4 complex: located in, IDA PMID:19234443
- FET3-FTR1 high affinity iron permease complex: located in, NAS PMID:16700543
- Exocyst complex: is active in, IDA PMID:38198574 | located in, IDA PMID:17717527
- Vesicular SNARE complex SSO2-SEC9-SNC2: located in, NAS PMID:7954793
- TORC2 complex: is active in, IDA PMID:31123183
- G protein heterotrimer: located in, IDA PMID:8995254
- Ste4-Ste18 heterodimer: located in, IDA PMID:8417317
- DNF1-LEM3 P4-ATPase complex: is active in, IDA PMID:12133835; IDA PMID:12221123
- Exomer complex: located in, IDA PMID:17000877

Further genes annotated to more specific terms (10):
- INN1 (Inn1p)
- RGS2 (GTPase-activating protein RGS2)
- PXA1 (ATP-binding cassette long-chain fatty acid transporter PXA1)
- STP22 (ubiquitin-binding ESCRT-I subunit protein STP22)
- VHC1 (Vhc1p)
- APM4 (Apm4p)
- PXA2 (ATP-binding cassette long-chain fatty acid transporter PXA2)
- XRN1 (chromatin-binding exonuclease XRN1)
- CHC1 (clathrin heavy chain)
- FRQ1 (frequenin)

Identifier: GO:0005886
Synonyms: cell membrane; cellular membrane; cytoplasmic membrane; plasmalemma
Parent terms: is a membrane; part of cell periphery
Child terms with annotated genes: cytoplasmic side of plasma membrane (12); extrinsic component of plasma membrane (4); cellular bud membrane (9); plasma membrane region (11); plasma membrane protein complex (17)
